Organism: Homo sapiens
Source: Harmonizome dataset HMDB Metabolites of Enzymes
Set type: metabolite
Association: protein-metabolite associations by manual literature curation
Measurement: association by literature curation

Genes (104):
- AASDH (aminoadipate-semialdehyde dehydrogenase)
- ACAA1 (acetyl-CoA acyltransferase 1)
- ACAA2 (acetyl-CoA acyltransferase 2)
- ACAD10 (acyl-CoA dehydrogenase family member 10)
- ACAD11 (acyl-CoA dehydrogenase family member 11)
- ACAD8 (acyl-CoA dehydrogenase family member 8)
- ACAD9 (acyl-CoA dehydrogenase family member 9)
- ACADL (acyl-CoA dehydrogenase long chain)
- ACADM (acyl-CoA dehydrogenase medium chain)
- ACADS (acyl-CoA dehydrogenase short chain)
- ACADSB (acyl-CoA dehydrogenase short/branched chain)
- ACADVL (acyl-CoA dehydrogenase very long chain)
- ACBD3 (acyl-CoA binding domain containing 3)
- ACBD4 (acyl-CoA binding domain containing 4)
- ACBD5 (acyl-CoA binding domain containing 5)
- ACBD6 (acyl-CoA binding domain containing 6)
- ACBD7 (acyl-CoA binding domain containing 7)
- ACOT1 (acyl-CoA thioesterase 1)
- ACOT11 (acyl-CoA thioesterase 11)
- ACOT2 (acyl-CoA thioesterase 2)
- ACOT4 (acyl-CoA thioesterase 4)
- ACOT7 (acyl-CoA thioesterase 7)
- ACOT8 (acyl-CoA thioesterase 8)
- ACOT9 (acyl-CoA thioesterase 9)
- ACOX1 (acyl-CoA oxidase 1)
- ACOX2 (acyl-CoA oxidase 2)
- ACOX3 (acyl-CoA oxidase 3, pristanoyl)
- ACOXL (acyl-CoA oxidase like)
- ACSBG1 (acyl-CoA synthetase bubblegum family member 1)
- ACSBG2 (acyl-CoA synthetase bubblegum family member 2)
- ACSF2 (acyl-CoA synthetase family member 2)
- ACSF3 (acyl-CoA synthetase family member 3)
- ACSL1 (acyl-CoA synthetase long chain family member 1)
- ACSL3 (acyl-CoA synthetase long chain family member 3)
- ACSL4 (acyl-CoA synthetase long chain family member 4)
- ACSL5 (acyl-CoA synthetase long chain family member 5)
- ACSL6 (acyl-CoA synthetase long chain family member 6)
- ACSM1 (acyl-CoA synthetase medium chain family member 1)
- ACSM2A (acyl-CoA synthetase medium chain family member 2A)
- ACSM2B (acyl-CoA synthetase medium chain family member 2B)
- ACSM3 (acyl-CoA synthetase medium chain family member 3)
- ACSM4 (acyl-CoA synthetase medium chain family member 4)
- ACSM5 (acyl-CoA synthetase medium chain family member 5)
- ACSM6 (acyl-CoA synthetase medium chain family member 6)
- AGPAT1 (1-acylglycerol-3-phosphate O-acyltransferase 1)
- AGPAT2 (1-acylglycerol-3-phosphate O-acyltransferase 2)
- AGPAT3 (1-acylglycerol-3-phosphate O-acyltransferase 3)
- AGPAT4 (1-acylglycerol-3-phosphate O-acyltransferase 4)
- AGPAT5 (1-acylglycerol-3-phosphate O-acyltransferase 5)
- ALDH6A1 (aldehyde dehydrogenase 6 family member A1)
- AWAT1 (acyl-CoA wax alcohol acyltransferase 1)
- AWAT2 (acyl-CoA wax alcohol acyltransferase 2)
- BAAT (bile acid-CoA:amino acid N-acyltransferase)
- BCKDHA (branched chain keto acid dehydrogenase E1 subunit alpha)
- BCKDHB (branched chain keto acid dehydrogenase E1 subunit beta)
- BRD1 (bromodomain containing 1)
- COX5A (cytochrome c oxidase subunit 5A)
- DBI (diazepam binding inhibitor, acyl-CoA binding protein)
- DBT (dihydrolipoamide branched chain transacylase E2)
- DGAT1 (diacylglycerol O-acyltransferase 1)
- DGAT2 (diacylglycerol O-acyltransferase 2)
- DGAT2L6 (diacylglycerol O-acyltransferase 2 like 6)
- ECHS1 (enoyl-CoA hydratase, short chain 1)
- ECI2 (enoyl-CoA delta isomerase 2)
- EHHADH (enoyl-CoA hydratase and 3-hydroxyacyl CoA dehydrogenase)
- FABP2 (fatty acid binding protein 2)
- FABP3 (fatty acid binding protein 3)
- FAR1 (fatty acyl-CoA reductase 1)
- FAR2 (fatty acyl-CoA reductase 2)
- GCDH (glutaryl-CoA dehydrogenase)
- GLYAT (glycine-N-acyltransferase)
- GLYATL1 (glycine-N-acyltransferase like 1)
- GLYATL2 (glycine-N-acyltransferase like 2)
- GNPAT (glyceronephosphate O-acyltransferase)
- GPAM (glycerol-3-phosphate acyltransferase, mitochondrial)
- GPAT2 (glycerol-3-phosphate acyltransferase 2, mitochondrial)
- GPAT3 (glycerol-3-phosphate acyltransferase 3)
- GPAT4 (glycerol-3-phosphate acyltransferase 4)
- HADHA (hydroxyacyl-CoA dehydrogenase trifunctional multienzyme complex subunit alpha)
- HADHB (hydroxyacyl-CoA dehydrogenase trifunctional multienzyme complex subunit beta)
- IVD (isovaleryl-CoA dehydrogenase)
- LCLAT1 (lysocardiolipin acyltransferase 1)
- LIPC (lipase C, hepatic type)
- LPCAT1 (lysophosphatidylcholine acyltransferase 1)
- LPCAT3 (lysophosphatidylcholine acyltransferase 3)
- LPCAT4 (lysophosphatidylcholine acyltransferase 4)
- MECR (mitochondrial trans-2-enoyl-CoA reductase)
- MOGAT1 (monoacylglycerol O-acyltransferase 1)
- MOGAT2 (monoacylglycerol O-acyltransferase 2)
- MOGAT3 (monoacylglycerol O-acyltransferase 3)
- NUDT7 (nudix hydrolase 7)
- PECR (peroxisomal trans-2-enoyl-CoA reductase)
- PPARA (peroxisome proliferator activated receptor alpha)
- PPARD (peroxisome proliferator activated receptor delta)
- PPARG (peroxisome proliferator activated receptor gamma)
- SCD (stearoyl-CoA desaturase)
- SLC27A1 (solute carrier family 27 member 1)
- SLC27A2 (solute carrier family 27 member 2)
- SLC27A3 (solute carrier family 27 member 3)
- SLC27A4 (solute carrier family 27 member 4)
- SLC27A5 (solute carrier family 27 member 5)
- SOAT1 (sterol O-acyltransferase 1)
- SOAT2 (sterol O-acyltransferase 2)
- TRMO (tRNA methyltransferase O)

Set: (2E)-Hexadecenoyl-CoA
An acyl-CoA(4-) obtained by deprotonation of the phosphate and diphosphate OH groups of (E)-hexadec-2-enoyl-CoA; major species at pH 7.3. (Chemical Entities of Biological Interest Ontology, CHEBI_61526)
Link: http://www.hmdb.ca/metabolites/HMDB03945
